Organism: Drosophila melanogaster
Source: Gene Ontology annotations
Aspect: molecular function
Evidence codes: IBA biological aspect of ancestor; IDA direct assay; IEA electronic annotation; IMP mutant phenotype; ISS sequence or structural similarity

Genes annotated directly (3):
- CG5235 (uncharacterized protein): enables, ISS; IBA
- olf413 (olf413): enables, ISS; IBA
- Tbh: enables, IDA PMID:16376104; IMP PMID:8656284; IBA; IEA

GO term: tyramine-beta hydroxylase activity
Catalysis of the reaction: tyramine + L-ascorbate + O2 = (R)-octopamine + L-dehydroascorbate + H2O.
Identifier: GO:0004836
Parent terms: is a oxidoreductase activity, acting on paired donors, with incorporation or reduction of molecular oxygen, reduced ascorbate as one donor, and incorporation of one atom of oxygen
